flotillin complex
Canis lupus familiaris, Gene Ontology annotations

A protein complex that contains flotillin-1 and flotillin-2, and may contain associated proteins. Flotillins associate into membrane microdomains resembling caveolae.

Identifier: GO:0016600
Parent terms: is a plasma membrane protein complex; part of caveola
Aspect: cellular component
Evidence codes: IBA biological aspect of ancestor; IEA electronic annotation

Genes annotated directly (3):
- CDH1 (cadherin 1): part of, IBA; IEA
- FLOT2 (flotillin 2): part of, IBA; IEA
- LOC489647 (cadherin-1-like): part of, IBA; IEA

Genes annotated directly: part of, IEA (5):
CORO1C, SLC6A3, FLOT1, CTNNB1, CBL
